mitochondrial complex IV deficiency, nuclear type 22
Homo sapiens, GenCC gene-disease validity submissions

Identifier: MONDO:0859160

Genes (1):
- COX16 (cytochrome c oxidase assembly factor COX16): limited (autosomal recessive, Labcorp Genetics (formerly Invitae)) PMID:33169484; strong (autosomal recessive, G2P) PMID:33169484
